# oligopeptide export from mitochondrion

Organism: Schizosaccharomyces pombe
Source: Gene Ontology annotations
Aspect: biological process
Evidence codes: ISO sequence orthology

The process in which an oligopeptide is transported out of the mitochondrial matrix. Oligopeptides are molecules that contain a small number (2 to 20) of amino-acid residues connected by peptide linkages.

Genes annotated directly (1):
- mdl1 (peptide-transporting ATPase): involved in, ISO

Identifier: GO:0090374
Parent terms: is a oligopeptide transmembrane transport
